Phenotype: Parathyroid adenoma
Species: Homo sapiens
Database: Human Phenotype Ontology gene annotations
Description: A benign tumor of the parathyroid gland that can cause hyperparathyroidism.
Identifier: HP:0002897
Synonyms: Parathyroid adenomas
Parent terms: is a Neoplasm of the parathyroid gland

Genes with this phenotype in their diseases (17):
- CASR (calcium sensing receptor): familial hypocalciuric hypercalcemia 1 (OMIM:145980)
- CDC73 (cell division cycle 73): Hyperparathyroidism-jaw tumor syndrome (ORPHA:99880, obligate); hyperparathyroidism 2 with jaw tumors (OMIM:145001); Familial isolated hyperparathyroidism (ORPHA:99879, very frequent)
- CDKN1B (cyclin dependent kinase inhibitor 1B): multiple endocrine neoplasia type 4 (OMIM:610755, 1/1); Multiple endocrine neoplasia type 4 (ORPHA:276152, very frequent)
- CLCNKB (chloride voltage-gated channel Kb): Gitelman syndrome (ORPHA:358, very rare)
- FLCN (folliculin): Birt-Hogg-Dubé syndrome (ORPHA:122, occasional)
- GCM2 (GCM transcription factor 2): Familial isolated hyperparathyroidism (ORPHA:99879, very frequent)
- IDH1 (isocitrate dehydrogenase (NADP(+)) 1): Maffucci syndrome (ORPHA:163634, occasional)
- IDH2 (isocitrate dehydrogenase (NADP(+)) 2): Maffucci syndrome (ORPHA:163634, occasional)
- IFNG (interferon gamma): Tuberous sclerosis complex (ORPHA:805, very rare)
- MEN1 (menin 1): multiple endocrine neoplasia type 1 (OMIM:131100); Familial isolated hyperparathyroidism (ORPHA:99879, very frequent)
- NF1 (neurofibromin 1): neurofibromatosis type 1 (OMIM:162200)
- PRDM10 (PR/SET domain 10): Birt-Hogg-Dubé syndrome (ORPHA:122, occasional)
- RET (ret proto-oncogene): multiple endocrine neoplasia type 2A (OMIM:171400)
- SLC12A3 (solute carrier family 12 member 3): Gitelman syndrome (ORPHA:358, very rare)
- TSC1 (TSC complex subunit 1): Tuberous sclerosis complex (ORPHA:805, very rare)
- TSC2 (TSC complex subunit 2): Tuberous sclerosis complex (ORPHA:805, very rare)
- ZFX (zinc finger protein X-linked): intellectual developmental disorder, X-linked, syndromic 37 (OMIM:301118, 1/16)
